# pituitary gland development (GO:0021983)

Organism: Rattus norvegicus
Source: miEAA, GO Annotations indirect mature

microRNAs (4):
rno-let-7d-3p, rno-miR-181a-5p, rno-miR-208b-3p, rno-miR-31a-5p
